# hsa-miR-523-3p

Organism: Homo sapiens
Source: ENCORI (starBase), predicted sites supported by Argonaute CLIP-seq

Targets (72):
ABCG1, ACVR1B, AGPAT5, ARL6IP1, ARRDC3, BCL6, BEND3, CALM3, CAMK2A, CAMKK2, CAMTA2, CDC6, CHMP4B, CREB3L2, CREBZF, CTBP1, CTPS1, EFCAB14, EIF1AY, ELAVL1, EP400, FAM43A, FZD8, GATA4, GNA11,
GNB1, GOLIM4, GPSM2, HOXD1, HSDL1, ING5, ITSN1, LASP1, LMBR1, LRRC47, LTBP4, MAPKAPK2, METTL16, MXD4, MYO5A, MYT1L, NDUFA5, NSD2, NUP153, PDXK, PPIF, PPP2R2C, RAB35, RBM19, RCOR1,
RGS3, RNASEK, SERF2, SERP2, SF1, SNRNP70, SNX9, SOX4, SPECC1L, SURF4, SVIP, TAGLN3, TNFRSF10B, TNRC6B, TOLLIP, TOP1, TTLL12, WASL, WIZ, ZCCHC2, ZNF264, ZNF805
